phosphogluconate dehydratase activity
Pseudomonas aeruginosa PAO1, Gene Ontology annotations

Catalysis of the reaction: 6-phospho-D-gluconate = 2-dehydro-3-deoxy-6-phospho-D-gluconate + H2O.

Identifier: GO:0004456
Parent terms: is a hydro-lyase activity
Aspect: molecular function
Evidence codes: IBA biological aspect of ancestor; IEA electronic annotation

Genes annotated directly (1):
- edd (phosphogluconate dehydratase): enables, IEA; IBA
